# CHiP KLF5-18264089

Organism: Mus musculus
Source: Enrichr library ESCAPE
Set type: gene sets from embryonic stem cell studies: binding targets, perturbation responses, interactions and screen hits
Resource: http://www.maayanlab.net/ESCAPE/

Genes (102):
- Ap1m1 (adaptor-related protein complex AP-1, mu subunit 1)
- Ap5m1 (adaptor-related protein complex 5, mu 1 subunit)
- Arl8b (ADP-ribosylation factor-like 8B)
- Ascl1 (achaete-scute family bHLH transcription factor 1)
- Atg4c (autophagy related 4C, cysteine peptidase)
- Atg5 (autophagy related 5)
- Atoh1 (atonal bHLH transcription factor 1)
- BC031781
- Bhlhe40 (basic helix-loop-helix family, member e40)
- Bmp4 (bone morphogenetic protein 4)
- Bmp7 (bone morphogenetic protein 7)
- Bnip3 (BCL2/adenovirus E1B interacting protein 3)
- Cd83 (CD83 antigen)
- Cdkn1a (cyclin dependent kinase inhibitor 1A)
- Cnih1 (cornichon family AMPA receptor auxiliary protein 1)
- Csnk2a1 (casein kinase 2, alpha 1 polypeptide)
- Cyld (CYLD lysine 63 deubiquitinase)
- Dennd2a (DENN domain containing 2A)
- Dlgap1 (DLG associated protein 1)
- Dmrt1 (doublesex and mab-3 related transcription factor 1)
- Dnajc19 (DnaJ heat shock protein family (Hsp40) member C19)
- Dnmt3a (DNA methyltransferase 3A)
- Dppa3 (developmental pluripotency-associated 3)
- Dpysl4 (dihydropyrimidinase-like 4)
- Dtnb (dystrobrevin, beta)
- Fam25a (family with sequence similarity 25, member A)
- Fos (Fos proto-oncogene, AP-1 transcription factor subunit)
- Foxd3 (forkhead box D3)
- Foxj2 (forkhead box J2)
- Gata2 (GATA binding protein 2)
- Gjb1 (gap junction protein, beta 1)
- Gpr101 (G protein-coupled receptor 101)
- Gsc (goosecoid homeobox)
- Gsx2 (GS homeobox 2)
- Hook2 (hook microtubule tethering protein 2)
- Hoxb13 (homeobox B13)
- Hoxb4 (homeobox B4)
- Hoxb5 (homeobox B5)
- Hoxb9 (homeobox B9)
- Hoxc6 (homeobox C6)
- Hoxc8 (homeobox C8)
- Jarid2 (jumonji and AT-rich interaction domain containing 2)
- Junb (jun B proto-oncogene, AP-1 transcription factor subunit)
- Kank1 (KN motif and ankyrin repeat domains 1)
- Kdm5b (lysine demethylase 5B)
- Klf2 (Kruppel-like transcription factor 2 (lung))
- Klf4 (Kruppel-like transcription factor 4 (gut))
- Klf9 (Kruppel-like transcription factor 9)
- Lefty1 (left right determination factor 1)
- Lefty2 (left-right determination factor 2)
- Mfsd2a (MFSD2 lysolipid transporter A, lysophospholipid)
- Mkrn1 (makorin, ring finger protein, 1)
- Msra (methionine sulfoxide reductase A)
- Mycl (Mycl proto-oncogene, bHLH transcription factor)
- Nanog (Nanog homeobox)
- Notch3 (notch 3)
- Nrp2 (neuropilin 2)
- Nxnl2 (nucleoredoxin-like 2)
- Otx2 (orthodenticle homeobox 2)
- Pawr (pro-apoptotic WT1 regulator)
- Pdgfra (platelet derived growth factor receptor, alpha polypeptide)
- Pgs1 (phosphatidylglycerophosphate synthase 1)
- Phc1 (polyhomeotic 1)
- Pla2g1b (phospholipase A2, group IB, pancreas)
- Ppp1r12a (protein phosphatase 1, regulatory subunit 12A)
- Prdm1 (PR domain containing 1, with ZNF domain)
- Pxn (paxillin)
- Pycr2 (pyrroline-5-carboxylate reductase family, member 2)
- Rabif (RAB interacting factor)
- Rad23b (RAD23 homolog B, nucleotide excision repair protein)
- Rad51c (RAD51 paralog C)
- Rpn1 (ribophorin I)
- Rps6ka1 (ribosomal protein S6 kinase A1)
- Rrp1b (ribosomal RNA processing 1B)
- Rybp (RING1 and YY1 binding protein)
- S1pr3 (sphingosine-1-phosphate receptor 3)
- Sall1 (spalt like transcription factor 1)
- Serpina3n (serine (or cysteine) peptidase inhibitor, clade A, member 3N)
- Six1 (sine oculis-related homeobox 1)
- Six4 (sine oculis-related homeobox 4)
- Slc2a3 (solute carrier family 2 (facilitated glucose transporter), member 3)
- Smarcad1 (SNF2 related chromatin remodeling ATPase with DExD box 1)
- Snai1 (snail family zinc finger 1)
- Sncg (synuclein, gamma)
- Socs3 (suppressor of cytokine signaling 3)
- Sox18 (SRY (sex determining region Y)-box 18)
- Sox2 (SRY (sex determining region Y)-box 2)
- Sp1 (trans-acting transcription factor 1)
- Sp7 (Sp7 transcription factor 7)
- Srsf3 (serine and arginine-rich splicing factor 3)
- Stab2 (stabilin 2)
- Tcea2 (transcription elongation factor A (SII), 2)
- Tcf15 (transcription factor 15)
- Tex14 (testis expressed gene 14 intercellular bridge forming factor)
- Tfap2c (transcription factor AP-2, gamma)
- Tgif1 (TGFB-induced factor homeobox 1)
- Tmed10 (transmembrane p24 trafficking protein 10)
- Tpt1 (tumor protein, translationally-controlled 1)
- Trpm3 (transient receptor potential cation channel, subfamily M, member 3)
- Ube2v1 (ubiquitin-conjugating enzyme E2 variant 1)
- Zic3 (zinc finger protein of the cerebellum 3)
- Zmym3 (zinc finger, MYM-type 3)

Study: PMID:18264089
